# TCF7 (transcription factor 7)

Organism: Homo sapiens
Source: ChEA3 tissue library, muscle
Content: genes co-expressed with the factor in samples of this tissue

Co-expressed genes (300):
SMG1P1, NPIPB4, SMG1, ZNF814, SYNE1, SPATA31G1, SMG1P3, PLEKHM1P1, KMT2C, MARK2P8, MPV17L, DNHD1, MDM4, SMG1P4, EXOSC6, ARID1B, INO80D, ZNF442, DIP2C-AS1, BAZ2B, ADGB, ASH1L, LRRTM2, CHD2, DENND3,
AKAP13, FANCC, HYCC2, SNX29P2, TNRC6B, POLR2J3, CARINH, ATXN7, AC092881.1, TMEM33, RPS20P22, MLANA, PCDHGA8, AGO3, CIITA, DOCK8, CFLAR, RP11-274B21.1, NAIP, VPS13B, KANSL1, ZBTB20, ZNF207, KAT6A, ZNF407,
VPS13D, ZNF233, MYO1F, SLC60A2, AP3B2, DNAH1, UBR5, TAC4, GPATCH2L, ATAD2B, MDN1, PCNX1, TRAF3IP3, RP11-848G14.5, ZNF782, UVSSA, VPS53, RALGAPA1, CRLF3, AC002543.2, NCOR1, ZNF587, LHFPL5, RP11-157K17.5, INPP5B,
PHC3, SMG1P5, DENND4A, HOOK3, ZNF460, ANKRD44, CTC-479C5.12, POLR2J2, CD160, ETF1P2, RRP8, SYT2, EHMT1, ZNF264, SLC10A1, RP11-15J10.8, RAB11FIP1P1, RLIMP1, LRCH3, LA16C-431H6.6, TMEM14EP, N4BP2L2, INPP4A, RREB1, KIAA0825,
MKLN1, RP11-437B10.1, ESR2, BIRC6, TNS4, RP11-453N18.1, RP1-168P16.3, HECTD4, RP11-454F8.2, KCNRG, SGK3, F2RL3, HTT, ZNF440, NRDE2, TET2, PCDHGB8P, PDZD7, ANKRD12, SORL1, ZNF587B, BMS1P1, ARL17B, KMT2A, LAT2,
GAPVD1, MED13L, RP11-188C12.2, SLC11A1, RP11-420A21.1, RP11-9J18.1, USP34, RP11-44D5.1, CLEC7A, RP11-571F15.2, NPIPB5, TAF1, VPS13C, LRRK2, TAS2R30, GK5, ARHGEF12, KMT2E, AKAP9, UBN2, RP11-99A14.1, DIP2A, GDAP2, PTPN7, RP11-182I10.2,
SLC52A1, GS1-124K5.2, MBD5, TSPYL6, ZZEF1, FBXL20, ARIH1, ZBED6, SETD2, AC010886.2, PCDHGA6, MFSD1P1, ZNF552, AP000347.2, NOL9, CENPC, THADA, C5AR1, SMG1P7, PRELID1P3, ZBTB37, SHPRH, ALMS1, HSH2D, ANKHD1,
BRAF, SCAF8, ZNF70, RP11-351O1.4, GPR37L1, RBM15, DMD, RGPD5, ZNF791, RP11-1023L17.2, ADGRE2, IFNK, ACAP1, CCDC88B, RP11-8L18.3, CYP1A2, HMBOX1, RP11-252A24.2, BMP2KL, RP11-631M6.3, ANKLE1, SLA2, OTULIN, RIF1, MYCBPAP,
BTBD18, RC3H1, BPTF, SPDYE16, REL, ARHGAP26, FAM193A, LRIG2, ARSG, IL12RB1, LCOR, ANKRD36, IRF1, ZNF621, BRWD1, ZNF141, RASGRP4, CEP350, CATSPER2, MKRN5P, HERC2P9, ANKMY1, RAPGEF6, RP11-568K15.1, DGKG,
GABPB2, SLC25A16, RP11-1029M24.4, RP11-288H12.3, ZNF483, LYST, AMZ2P2, XRRA1, INTS6, BEST1, PCDHGB9P, SON, RP11-1023L17.1, NR2C2, AL136097.1, MED28, USP54, LETM2, AC000367.1, RP11-124L9.1, AC003989.4, MED13, SFXN2, RP11-484L7.2, ADAM20,
RP11-288K12.1, RPL36AP33, VPS13A, SLC51A, SUZ12P1, RP11-386I23.1, ZNF891, NONOP2, IGSF6, ZNF236, SFXN5, TMEM106A, TVP23A, CSPG4P12, ITIH6, MPIG6B, ZNF26, ELF2, WDFY3, LRRC37A2, RICTOR, TIGD1, MYO15A, RP11-629O1.3, RP11-295B17.6,
MEGF11, RP11-214J9.1, VAV1, SPAG9, SPG11, NFIA, PEX26, NDUFA3P2, SIDT1, CYTH4, MECP2, FCAR, FGD2, ZBTB25, RP11-551L14.4, SMCHD1, PHIP, MON2, CROCCP3, ANKLE2, TPRXL, CTCFL, ATG2B, ZNF445, RP11-117N2.2
